Organism: Caenorhabditis elegans
Source: WormEnrichr
Each entry lists genes associated with an anatomical structure.

ref-1, pha-4, elt-6, pes-1, egl-18 (ABaraaapp(WBbt:0006189))
hlh-8, elt-6, pha-1, fkh-2, fozi-1, hlh-1, egl-18 (DMR muscle(WBbt:0008264))
ten-1, vab-1, vab-15, elt-6, plx-2, egl-18 (ABprapapaa(WBbt:0006282))
ref-1, pha-4, elt-6, pes-1, egl-18 (ABaraaaap(WBbt:0006311))
ten-1, elt-6, mab-5, pal-1, egl-18 (ABplpppppa(WBbt:0006343))
ref-1, pha-4, elt-6, pes-1, egl-18 (ABaraaaa(WBbt:0006360))
hlh-8, elt-6, pha-1, fkh-2, fozi-1, hlh-1, egl-18 (DML muscle(WBbt:0008268))
ten-1, elt-6, pes-1, pal-1, egl-18 (ABplpappp(WBbt:0006390))
ten-1, hlh-2, hlh-16, elt-6, sys-1, egl-18 (ABplpapaap(WBbt:0006403))
ten-1, elt-6, pes-1, lin-12, egl-18 (ABplpapp(WBbt:0006420))
ten-1, elt-6, mab-5, pal-1, egl-18 (ABprpppppp(WBbt:0006430))
med-1, pha-4, elt-6, gsr-1, egl-18 (MSppa(WBbt:0006458))
ten-1, elt-6, mab-5, pal-1, egl-18 (ABplppppp(WBbt:0006574))
ref-1, pha-4, elt-6, pes-1, egl-18 (ABaraaapa(WBbt:0006585))
ref-2, ten-1, hlh-2, hlh-16, hlh-3, elt-6, pop-1, egl-18 (ABprpapaaa(WBbt:0006588))
med-1, pha-4, elt-6, gsr-1, sptf-3, egl-18 (MSpaa(WBbt:0006598))
ref-1, pha-4, elt-6, pes-1, egl-18 (ABaraapaa(WBbt:0006654))
ten-1, elt-6, mab-5, pal-1, egl-18 (ABprpppppa(WBbt:0006663))
ref-2, ten-1, hlh-2, hlh-16, hlh-3, elt-6, pop-1, egl-18 (ABplpapaaa(WBbt:0006679))
egl-26, lap-1, ZK899.2, abu-14, unc-71, ida-1 (buccal cavity(WBbt:0005255))
F22B7.9, unc-32, elt-2, rsks-1, pha-4, srh-2, nhr-79, F53H8.3 (Eala(WBbt:0006104))
F22B7.9, unc-32, elt-2, rsks-1, pha-4, srh-2, nhr-79, F53H8.3 (Eara(WBbt:0006161))
F22B7.9, unc-32, elt-2, rsks-1, pha-4, srh-2, nhr-79, F53H8.3 (Ealp(WBbt:0006546))
F22B7.9, unc-32, elt-2, rsks-1, pha-4, srh-2, nhr-79, F53H8.3 (Epla(WBbt:0006661))
fkh-2, pes-1, pal-1, hlh-1, hnd-1 (Dpa(WBbt:0006045))
fkh-2, pes-1, pal-1, hlh-1, hnd-1 (Dpp(WBbt:0006199))
fkh-2, pes-1, pal-1, hlh-1, hnd-1 (Dap(WBbt:0006210))
fkh-2, pes-1, pal-1, hlh-1, hnd-1 (Daa(WBbt:0006289))
fkh-2, pes-1, pal-1, hlh-1, hnd-1 (Da(WBbt:0006512))
fkh-2, pes-1, pal-1, hlh-1, hnd-1 (Dp(WBbt:0006718))
mrg-1, nhr-2, inx-3, sun-1, scc-1, ftt-2, plp-1, mes-3 (ABal(WBbt:0006110))
ten-1, lam-3, pax-1, gly-11, smf-2, cyp-33E2, ooc-5, inx-10 (mc3(WBbt:0003707))
ten-1, hlh-2, him-4, lag-2, exc-9 (gon male dtc posterior(WBbt:0005063))
ten-1, hlh-2, him-4, lag-2, exc-9 (male distal tip cell(WBbt:0006864))
ten-1, hlh-2, him-4, lag-2, exc-9 (gon male dtc anterior(WBbt:0005064))
sel-8, hlh-2, nhr-67, lin-12, lag-1 (Z1.ppx/Z4.aax(WBbt:0007686))
sel-8, hlh-2, nhr-67, lin-12, lag-1 (Z1.ppp(WBbt:0007667))
sel-8, hlh-2, nhr-67, lin-12, lag-1 (Z4.aaa(WBbt:0007688))
hlh-8, inx-3, fozi-1, mls-2, let-60 (M.d(WBbt:0007160))
hlh-8, fozi-1, lin-12, sem-2, let-381 (body wall muscle cell from M lineage(WBbt:0008258))

Collection: Anatomic Associations WormBase 2018
